Disease: Erythroleukemia (Erythroid/Myeloid)
Species: Homo sapiens
Database: DisGeNET, all sources
UMLS: C4520840
Class: Neoplastic Process

Score 0.1 to 0.3 (6):
EPO, FLI1, FLII, HBB, HBG1, HBG2

Score below 0.1, mostly text-mined (231):
GATA1, JAK2, EPOR, FANCB, RAB8A, SPI1, TP53, NFE2, DNASE1, GYPA, KIT, ABCB1, STAT3, TAL1, ABL1, ACTB, AQP1, CSF2, GYPB, GYPE, HBE1, TGFB1, NPTN, HBB-LCR, ALAS2,
BCL2, RUNX1, CR1, GLB1, HBA1, HBA2, HSF2, HSPA4, IL6, KRT7, NME1, NOTCH1, PF4, PPARG, SRGN, STAT5A, STAT5B, TBXA2R, TFRC, TGFBI, TGM2, TNF, WT1, GFI1B, ERVW-1,
SCLY, MINDY4, ERVK-20, PARP1, ADRA1A, ADRA2B, AKR1B1, ALOX12, ANXA4, ANXA6, BAX, BCR, BMI1, BRS3, BTK, CALCR, CASP3, CD19, TNFRSF8, CD34, CD44, CDKN1A, CEBPA, COL11A2, CPOX,
CTNNB1, CYLC1, CYLC2, DKC1, DMD, E2F1, E2F4, E2F6, EDNRA, EGR1, ELF4, EPAS1, EPHB2, ERG, EZH2, FDXR, FECH, FLT4, FUT8, G6PD, GAB1, GFI1, GP1BA, GPR42, GSTP1,
HBD, HBQ1, HBZ, HMOX2, HNRNPA1, HOXD3, HRAS, PRMT1, HSP90AA1, HSPG2, ID3, IDH2, IDUA, IL3, IL5, IL5RA, IL11, ILF3, INHBA, ITGA2B, JAK3, LPA, LYL1, SMAD7, ME2,
MEF2C, MEFV, MLF1, ABCC1, MTTP, MYC, NFE2L2, NONO, NRAS, P2RY6, PBX2, PCNA, PDGFB, PIK3CA, PIK3CB, PIM1, PIK3CD, PIK3CG, PLAT, PML, POU2F1, MAPK1, MAPK3, MAPK8, PTGS2,
NECTIN1, RAB2A, RARA, RARG, RELA, RPS6KB2, SHMT2, SIX1, SLC4A1, SLC22A1, SPIB, SPTAN1, SRI, SSTR4, STAT1, SYT1, TBXAS1, PRDX2, TFCP2, TFF3, TFPI, TFR2, TGFB2, TH, THRA,
TIMP1, TPI1, VEGFA, WRN, CNBP, ZNF148, CXCR4, MAFK, BECN1, S1PR4, HCAR3, TRPA1, CLDN10, PDCD5, LPAR2, LONP1, ATG5, ABCB6, ATP6AP2, PIAS3, PRMT5, CARM1, ATG7, HEXIM1, CXCR6,
NUDC, PRDX3, STK38, RASA3, KDM1A, TBC1D9, CYP2S1, UCKL1, HEMGN, SLC12A9, ACKR3, MTUS1, ZNF410, ERVK-6, GORASP1, WNK1, SLC25A18, UBASH3B, PTPMT1, PDIK1L, ZFPM1, MIRLET7C, MIR23A, MIR17HG, MIR486-1,
POTEF, CD24, COMMD3-BMI1, ERVK-18, ERVK-32, LOC110011217
